intracellular copper ion homeostasis
Danio rerio, Gene Ontology annotations

A homeostatic process involved in the maintenance of a steady state level of copper ions within a cell.

Identifier: GO:0006878
Synonyms: cellular copper ion homeostasis
Parent terms: is a intracellular monoatomic cation homeostasis; is a copper ion homeostasis
Aspect: biological process
Evidence codes: IBA biological aspect of ancestor; IEA electronic annotation

Genes annotated directly (2):
- sco2 (synthesis of cytochrome C oxidase 2): involved in, IEA
- atp7b (ATPase copper transporting beta): involved in, IBA
